positive regulation of growth
Homo sapiens, Harmonizome dataset GO Biological Process Annotations 2015

Any process that activates or increases the rate or extent of growth, the increase in size or mass of all or part of an organism. (Gene Ontology, GO_0045927)

Link: http://amigo.geneontology.org/amigo/term/GO:0045927
Set type: biological process

Genes (188):
ACACB, ADAM10, ADAM17, ADNP2, ADRB1, AGRN, AGT, AKAP6, AKT1, ALOX12, ANAPC2, APOE, ARX, ATP8A2, AVP, AVPR1A, BASP1, BBS2, BBS4, BCL2, BMP10, BMPR2, CACNA2D2, CAPN3, CCNB1,
CD38, CDH4, CDK1, CDKL5, CDKN2AIP, CELF1, CEP43, CHD7, CIB1, CREB1, CSF1, CSNK2A1, CSNK2A3, CXCL12, CXCL16, CYBA, DDX3X, DERL2, DIO3, DNPH1, DRD2, DSCAM, ERBB2, ERBB4, EXOSC2,
EXOSC4, EXOSC9, EXTL3, F2, FGF2, FGF8, FGF9, FGFR1, FGFR2, FN1, FOXS1, FXN, GATA4, GATA6, GH1, GHR, GHRH, GHRHR, GHRL, GHSR, GOLGA4, GPAM, GPR21, GSK3B, H1-5,
H3-5, HBEGF, HDGFL2, HEMK2, HEY2, HLX, HOPX, HPN, HSF1, HYAL1, IGFBP1, IKZF1, IL2, IL7, IL9, IL9R, ILK, INO80, INS, INSR, ISLR2, IST1, KRT17, LEF1, LEP,
LGI1, LIMK1, LPAR3, MACF1, MAP1B, MAP2K5, MAPT, MEF2C, MEGF8, MKKS, MMP14, MTPN, MYOD1, NDEL1, NGF, NIPBL, NOL8, NOTCH1, NRP1, NTN1, NTRK3, PAFAH1B1, PLCB1, POU1F1, POU3F2,
PPIB, PPM1F, PPP1R1C, PROX1, PRSS2, PSMD10, PTK2B, RAB11A, RAG2, RBPJ, RND2, RPS6KA1, RPS6KA3, RPS6KB1, S100A8, S100A9, SASH3, SEMA4D, SEMA5A, SEMA7A, SERP1, SFN, SFRP1, SFRP2, SLC25A33,
SLC44A4, SLC6A3, SLC9A1, SOX15, SPHK1, SPTBN4, SRF, STAT5A, STAT5B, SUPV3L1, TAF9, TAF9B, TBX2, TBX20, TBX5, TFCP2L1, TGFB2, TGFBR1, TGFBR2, TNFRSF12A, TRIM32, TRPV2, TWF2, UCN, USP47,
UTS2R, VEGFA, WFS1, WNT10B, WNT2, WNT3, WNT3A, WT1, YAP1, YBX3, ZNF639, ZP3, ZPR1
